# Impaired renal tubular reabsorption of bicarbonate

Organism: Homo sapiens
Source: Human Phenotype Ontology gene annotations

Decreased renal tubular reabsorption of bicarbonate.

Genes with this phenotype in their diseases (1):
- SLC4A4 (solute carrier family 4 member 4): autosomal recessive proximal renal tubular acidosis (OMIM:604278, 1/1)

Identifier: HP:4000010
Parent terms: is a Abnormal renal tubular resorption
